Organism: Homo sapiens
Source: CellMarker 2.0
Tissue: Microvascular endothelium
Condition: normal

Marker genes (10):
- CDH1 (cadherin 1): experiment (PMID 33542154)
- CDH3 (cadherin 3): experiment (PMID 33542154)
- CLDN4 (claudin 4): experiment (PMID 33542154)
- CLDN6 (claudin 6): experiment (PMID 33542154)
- ELF3 (E74 like ETS transcription factor 3): experiment (PMID 33542154)
- EPCAM (epithelial cell adhesion molecule): experiment (PMID 33542154)
- ERBB3 (erb-b2 receptor tyrosine kinase 3): experiment (PMID 33542154)
- ESRP1 (epithelial splicing regulatory protein 1): experiment (PMID 33542154)
- FREM2 (FRAS1 related extracellular matrix 2): experiment (PMID 33542154)
- TRPV6 (transient receptor potential cation channel subfamily V member 6): experiment (PMID 33542154)

Cell type: Epithelial cell, Microvascular endothelium
Cell Ontology: CL:0000066
Papers: Pluripotent stem cell-derived epithelium misidentified as brain microvascular endothelium requires ETS factors to acquire vascular fate. Proceedings of the National Academy of Sciences of the United States of America 2021 (PMID 33542154)
